# MAP kinase scaffold activity

Organism: Canis lupus familiaris
Source: Gene Ontology annotations
Aspect: molecular function
Evidence codes: IBA biological aspect of ancestor; IEA electronic annotation

The binding activity of a molecule that functions as a physical support for the assembly of a multiprotein mitogen-activated protein kinase (MAPK) complex. Binds multiple kinases of the MAPKKK cascade, and also upstream signaling proteins, permitting those molecules to function in a coordinated way. Bringing together multiple enzymes and their substrates enables the signal to be transduced quickly and efficiently.

Genes annotated directly (2):
- MAPK8IP2 (mitogen-activated protein kinase 8 interacting protein 2): enables, IBA; IEA
- MAPK8IP1 (mitogen-activated protein kinase 8 interacting protein 1): enables, IBA; IEA

Genes annotated directly: enables, IEA (8):
- IQGAP1 (IQ motif containing GTPase activating protein 1)
- MAPK8IP3 (mitogen-activated protein kinase 8 interacting protein 3)
- KSR1 (kinase suppressor of ras 1)
- SPAG9 (sperm associated antigen 9)
- KSR2 (kinase suppressor of ras 2)
- MAP2K1 (mitogen-activated protein kinase kinase 1)
- AKAP13 (A-kinase anchoring protein 13)
- MAP2K2 (mitogen-activated protein kinase kinase 2)

Identifier: GO:0005078
Synonyms: MAP-kinase scaffold protein activity
Parent terms: is a signaling adaptor activity; is a protein complex scaffold activity
